Organism: Homo sapiens
Source: Harmonizome dataset CCLE Cell Line Gene Mutation Profiles
Set type: cell line
Association: gene-cell line associations by mutation of gene in cell line
Measurement: gene mutation by hybrid capture sequencing

Genes (78):
- AAK1 (AP2 associated kinase 1)
- ABI1 (abl interactor 1)
- ABL2 (ABL proto-oncogene 2, non-receptor tyrosine kinase)
- ADAM17 (ADAM metallopeptidase domain 17)
- ADAM28 (ADAM metallopeptidase domain 28)
- ADARB2 (adenosine deaminase RNA specific B2 (inactive))
- ADGRG4 (adhesion G protein-coupled receptor G4)
- AKAP12 (A-kinase anchoring protein 12)
- AKT1 (AKT serine/threonine kinase 1)
- ALPK1 (alpha kinase 1)
- ANKK1 (ankyrin repeat and kinase domain containing 1)
- AURKC (aurora kinase C)
- BCL3 (BCL3 transcription coactivator)
- BTG1 (BTG anti-proliferation factor 1)
- CACNB2 (calcium voltage-gated channel auxiliary subunit beta 2)
- CD44 (CD44 molecule (IN blood group))
- CDK11B (cyclin dependent kinase 11B)
- CLTCL1 (clathrin heavy chain like 1)
- CSF3 (colony stimulating factor 3)
- CTBP2 (C-terminal binding protein 2)
- CYFIP1 (cytoplasmic FMR1 interacting protein 1)
- CYP19A1 (cytochrome P450 family 19 subfamily A member 1)
- DACH1 (dachshund family transcription factor 1)
- DYRK1A (dual specificity tyrosine phosphorylation regulated kinase 1A)
- EP300 (EP300 lysine acetyltransferase)
- EPHA6 (EPH receptor A6)
- EPHB1 (EPH receptor B1)
- EPHB6 (EPH receptor B6)
- ERCC6 (ERCC excision repair 6, chromatin remodeling factor)
- ETV1 (ETS variant transcription factor 1)
- FLI1 (Fli-1 proto-oncogene, ETS transcription factor)
- FN1 (fibronectin 1)
- GRIA3 (glutamate ionotropic receptor AMPA type subunit 3)
- GRIN2B (glutamate ionotropic receptor NMDA type subunit 2B)
- GUCY2C (guanylate cyclase 2C)
- HIF1A (hypoxia inducible factor 1 subunit alpha)
- HNF1A (HNF1 homeobox A)
- HSPA4 (heat shock protein family A (Hsp70) member 4)
- ILK (integrin linked kinase)
- ITPR2 (inositol 1,4,5-trisphosphate receptor type 2)
- KAT6B (lysine acetyltransferase 6B)
- MAF (MAF bZIP transcription factor)
- MAML3 (mastermind like transcriptional coactivator 3)
- MAP3K1 (mitogen-activated protein kinase kinase kinase 1)
- MAP3K21 (mitogen-activated protein kinase kinase kinase 21)
- MCM3AP-AS1 (MCM3AP antisense RNA 1)
- MECOM (MDS1 and EVI1 complex locus)
- MSH3 (mutS homolog 3)
- MSH6 (mutS homolog 6)
- NCAM1 (neural cell adhesion molecule 1)
- NCOA3 (nuclear receptor coactivator 3)
- NEK3 (NIMA related kinase 3)
- NFATC1 (nuclear factor of activated T cells 1)
- NPM1 (nucleophosmin 1)
- NPR1 (natriuretic peptide receptor 1)
- NPR2 (natriuretic peptide receptor 2)
- NR1H2 (nuclear receptor subfamily 1 group H member 2)
- NUMA1 (nuclear mitotic apparatus protein 1)
- PAX3 (paired box 3)
- PIK3C2G (phosphatidylinositol-4-phosphate 3-kinase catalytic subunit type 2 gamma)
- PRKCA (protein kinase C alpha)
- PRKDC (protein kinase, DNA-activated, catalytic subunit)
- PRKG1 (protein kinase cGMP-dependent 1)
- RASGRF1 (Ras protein specific guanine nucleotide releasing factor 1)
- RECQL4 (RecQ like helicase 4)
- RGL3 (ral guanine nucleotide dissociation stimulator like 3)
- RPS6KA5 (ribosomal protein S6 kinase A5)
- RPS6KB1 (ribosomal protein S6 kinase B1)
- SEPTIN3 (septin 3)
- STK31 (serine/threonine kinase 31)
- TEC (tec protein tyrosine kinase)
- TGFB2 (transforming growth factor beta 2)
- TP53 (tumor protein p53)
- TP63 (tumor protein p63)
- TRPS1 (transcriptional repressor GATA binding 1)
- TTBK1 (tau tubulin kinase 1)
- TTN (titin)
- VEGFC (vascular endothelial growth factor C)

Gene set: HS839T
